# arthritis

Organism: Homo sapiens
Source: Harmonizome dataset GWASdb SNP-Disease Associations
Set type: disease
Association: gene-disease associations by manual GWAS curation
Measurement: genetic association by data aggregation from genome-wide association and other genetic association studies

Arthritis (from Greek arthro-, joint + -itis, inflammation; plural: arthritides) is a form of joint disorder that involves inflammation of one or more joints. (Experimental Factor Ontology, EFO_0005856)

Genes (910):
IL33R, SLC2A9, TSBP1, WDR1, IL18RAP, IL18R1, SLC9A4, ABCG2, BTNL2, SLC9A2, IL1R1, IL36R, HLA-DRA, SLC17A1, HCG23, CLNK, PKD2, TAP2, CARMIL1, SLC17A3, ZNF518B, PRRC2A, SLC17A4, TNXB, GCKR,
CFB, LPP, HLA-DQA2, SLC22A11, HLA-DQB2, AGER, HLA-DQB1, NOTCH4, PBX2, HSPA1L, MSH5, HLA-DQA1, DENND1B, LY6G5C, AIF1, PPT2, SLC44A4, LY6G6F, ATXN2, SLC22A12, HLA-C, C2, SLC17A2, SLC16A9, SCGN,
BLTP1, ATF6B, ATP6V1G2-DDX39B, WHR1, INHBC, TRIM10, TRIM26, NRXN2, EGFL8, TRIM40, BAG6, HLA-DOB, APOM, HLA-DPA1, RNF5, PDZK1, SH2B3, GTF3C2, MICA, EHMT2, R3HDM2, GPSM3, SKIC2, TRIM38, MUC22,
PTPN2, IFT172, TRIM46, NFKBIE, RREB1, C6orf47, PPP1R11, CCR6, TRIM15, H1-2, HLA-B, ARID5B, AGBL4, MAP4K2, HNF4G, HLF, H2AC4, ATAT1, A1CF, HFE, H3C2, MEPE, HCG18, HLA-DPB1, TRIM31,
EIF2B4, ZNF513, FNDC4, ETS1, PPM1G, AGPAT1, SFMBT1, PRRT1, SPP1, ZMIZ1, SNX17, NRBP1, LOC100294145, TAGAP, VARS1, PSORS1C1, H4C3, IGF1R, H2BC1, HLA-DOA, MUCL3, BRD2, H1-6, HCG26, TRAF1,
POLR1HASP, RNF115, SPRED2, OVOL1, STAT4, LY6G6C, NELFE, VARS2, GDF5, UBE2Q2, PUS10, VPS52, ZNF512, SPATA31H1, PSMB8, MAGI3, BAZ1B, ANXA3, GPANK1, TRIM39, SLC4A1AP, ENOX1, UQCC2, IP6K3, REL,
UNC5C, MYO18B, PTPRD, CCHCR1, GPN1, ANKRD55, DOT1L, IL2RA, HLA-DMB, H4C2, GALNT18, CD247, ATP6V1G2, RELN, ASIC2, TNPO3, TBL2, PARD3B, CNTLN, MLXIPL, SF1, RSBN1, MAGI2, KAT5, VSTM4,
ARID1B, TLL1, CD160, DHX16, GLT8D1, NLGN1, YDJC, BACH2, NFKBIL1, ALDH18A1, H2AC1, BCL2L15, PSMB9, SEMA6D, NRG4, PDE2A, SYNGAP1, MMEL1, CCSER2, PYGM, FHIT, CAMK2B, GALNTL6, BCAT1, MPV17,
PVT1, BCL7B, TRIM54, MCCD1, USP3, CSNK2B, DDX39B, WWOX, CLIC1, VWA7, SLC9A9, ZBTB22, ITPR3, COL11A2, SNHG32, NCK2, ICOSLG, VPS13B, ERC2, BABAM2, CD40, HSD17B8, LST1, MUC1, PRKAG2,
AIRE, PPT1, RTKN2, GNL3, PTPN22, ICOS, PHTF1, CASTOR1, PLEK, ARHGAP31, SHMT2, ATP8A1, BCAS3, CTLA4, UBASH3A, ORC4, HCG27, CHN2, KIF5A, WDFY4, LOC100287329, UBE2L3, POLR3C, OCA2, SEC24B,
C5, MCF2L, PADI4, ABCA13, PTBP3, CCL27, COL6A4P1, ACVR2A, TNF, NXPH4, GBA1LP, MBD5, RPL13A, MBP, AP5B1, SLC5A6, MAP3K4, FLRT1, NUDT17, MACIR, PSMA4, AVL9, MAML2, FAM107A, SPSB1,
ELMO1, ZKSCAN4, CNTFR, RBFOX1, DUS4L, JAKMIP1, CDSN, DOK6, NKAPL, CD84, COG5, HNF1A, MCTP1, ZSCAN26, PPP1R10, RNF39, INSR, RIT2, TIMMDC1, PPM1H, MICB, REEP3, OR12D3, RAB14, TNFAIP3,
GNL1, JMJD1C, CEP89, MDGA2, SLC7A1, QRICH2, CLSTN2, GABBR1, NRBF2, C6orf15, DDX6, ITGA4, SLC6A11, ZNF175, PGBD1, DAXX, IRF5, CTIF, KIRREL3, LOC401324, CPNE4, ASB15, PRKCH, PHACTR3, MDC1,
PDS5A, COL2A1, PSORS1C3, RPS18, TSPAN5, ZNF302, STMN2, MOB3B, TAPBP, PAPOLA, N4BP1, PLEKHA1, SH3BP5, MFHAS1, SCN3A, FRK, ETFA, NAV3, TCF19, RYR3, ISG20, LOC100130458, IFI16, OPCML, NRM,
FGFR2, RCHY1, DKK3, SORBS2, MYOF, NTN1, ZSCAN31, TBC1D1, CEP128, SLC22A7, VTCN1, PCM1, ZNF165, CNTN4, IL6R, GRIN2A, SAXO1, FMN1, PRICKLE1, TSHR, UBN2, PTPRT, IL11RA, SENP6, EFEMP1,
GSAP, VPS45, PON1, ARHGEF3, NRG3, USP2, DNAH10, GCH1, CTNNA3, CD28, ZKSCAN8P1, SEMA6B, TRPS1, PRKN, PLEKHA7, ASTN2, HYCC1, MAST4, CATSPER3, LOC643770, DCLRE1C, SPATA6L, SPATA31E1, AUP1, BMPR2,
CNTNAP4, F5, TP63, KLHL5, HBG2, TBC1D31, LEMD2, CCDC102B, CHST11, CNDP1, AOPEP, DYNC1I1, UHRF2, HPCAL1, CEP43, RNASET2, MLN, CFL1, CACNG4, ABLIM3, COL11A1, FTO, CERS6, PRKCB, CDK6,
SLCO1C1, CAMK2D, DNAI1, ACER1, ACAN, SPTLC3, THSD7B, LAMA1, ADGRB3, DCDC2, NGF, TSPYL5, ENAH, MRPS31, SCN7A, C1QTNF2, BLK, TENM2, ZBTB38, ENHO, OR2W1, RBFOX2, BAX, SPSB4, PAPOLG,
PEAK1, BLM, DSCAM, TUSC3, HLCS, EIF3F, MN1, ALPL, TRHDE, TUT7, SLC48A1, FRAS1, PRKCE, SLC71A2, GSN, PARVA, PPP1R18, OLFM3, SPCS2, TNR, NR5A2, PPP2R3C, LOC100505938, LZTR1, LOC728755,
EMILIN2, MSRA, WWC1, TRAF3IP2, ARL15, CALN1, SLAIN2, HSPA14, TRIM41, TAF1B, NHERF1, CDH5, SULT2B1, CCDC91, RGMA, NRP1, CTNND2, CDNF, CES5A, ERBB4, SPHKAP, EIF4E3, APCDD1, ARHGAP26, NACA2,
EDAR, WIPF1, OSBPL2, SMIM23, HLA-F-AS1, TGFBR3, NTMT1, PPA2, LOC285819, MMP16, ADAMTS1, CDKL1, ERCC4, GNAO1, LIMS1, ALDH1A2, BAZ1A, GNA14, ANAPC4, GRK5, DACH1, C9orf152, RASSF8, SHKBP1, SEC14L5,
GRIK4, SLC9A8, MPRIP, EMSY, FOXO1, ARB2A, PADI2, LOC100506446, YTHDC2, RASGRP2, FAM135B, NPAT, TMEM135, DEPDC5, ATP10D, DNAH8, CHRND, ZNF385B, FRA10AC1, LOC100507175, LLGL1, TRPC1, GAB1, POU5F1, RERG,
PTPRM, MXD3, SCML4, KAZN, CREB3L2, ZNF438, PDC, MUS81, PSMB2, AMFR, CALCR, PCDH9, INF2, PALM2AKAP2, LOC643542, RNF152, ELF5, LY6G6D, ELOVL6, MYH13, NELL1, JAZF1, NTM, MICAL3, CDC42BPB,
MARCHF8, COL28A1, CAPN7, ANTXR2, FBN2, CNTN5, KANSL1L, TATDN3, NPAS2, EFNA5, GRIK2, MAP2K6, RIN3, SLC39A11, ANKRD12, GPR137B, KCNJ6, VIT, EPAS1, LAMB4, NELL2, RAB5A, FIBP, CELF2, GET1,
OARD1, LRP11, COA8, WDR7, NRP2, NACC1, TGFB2, LOC100128714, PLCB1, DLG2, LOC729506, SOX5, LAMA3, SGCD, CSN1S2AP, WDR62, ST6GAL1, PHF2, TCF12, TBC1D8, CHGB, MUC21, IL1RAP, SCCPDH, REST,
KIF26B, KLHL3, SHISA9, HLA-DMA, HNF4A, CLEC2D, DLGAP1, PID1, DGKB, MACF1, BDKRB2, ADARB2, MMP20, ZFP57, HM13, THYN1, TPTEP1, DMRTB1, ETV7, RNLS, THADA, OR8A1, IL23R, ACMSD, ANO2,
ADRA1B, TCF4, CLASP2, KIAA1217, SLCO1B7, MKRN2, RWDD4, PANK4, PEBP4, WSCD2, PPHLN1, ABR, ADAD1, MOG, ZNF460, ABCB1, SWAP70, GRAMD4, PTPRC, SH3BP2, KCNS3, TTC28, NHSL1, DPP10, ZSCAN23,
ELL, CDH23, KCNH5, CLEC4A, MGLL, PRKG1, SLAMF6, CETP, CYFIP1, ANXA6, PTCD3, RAF1, ATP6V1B1, ALOX5, NRG1, CSMD1, PRMT1, ATP9A, TLK1, NOX3, GRM7, ADGRE4P, NUP58, CARM1, LOC285423,
PDE1B, FUT2, PLPPR5, DPY19L1P1, RNH1, DDX31, TMEM232, PCSK2, FARP1, KCMF1, STPG2, LRP1B, CCDC170, MCC, AP3D1, RPS6KB1, COL1A2, JDP2, ZNF160, RPS6KA2, CTNNA2, TSPAN9, RAP1GAP2, ATG5, PMP22,
ADGRL4, FOXP1, ALDH1L1, PTPRS, RAC1, LIMCH1, MACROD2, ZNF365, LOC100288974, ALOX15, CARD8, IGSF5, FER, RCOR1, AHI1, PXT1, XYLT1, EPHA5, TMEM51, SLX4IP, AQR, TMEM178A, GAD2, COG6, LOC100505718,
TMEM132C, LTF, AMBRA1, EXPH5, ADGRV1, PAIP2B, CELF6, TSNARE1, SAMD12, SPTBN1, LRRFIP1, BOLA3-DT, KCNT2, BBOX1, TBX21, GFRA1, GSDMB, LMNTD1, ZFAND4, NPAS3, MBL2, GTF3C3, IL2RB, SIGLEC6, TPH2,
LINGO2, LHFPL6, PSAT1, LRRTM4, FNDC1, CPVL, ZNF516, LOC285889, OLFM4, ABTB3, ZNF608, CACHD1, PRKCA, PITRM1, CACNA2D3, EYA4, LARGE1, PLA2G4E, ARHGAP8, NAALADL2, SGF29, C8orf34, CAMK1D, PCID2, UPF2,
ISM1, BRI3BP, WARS2, LINC00578, LINC01121, IL20RA, OR51A7, SMCO4, SEMA5A, DAB1, AUTS2, GOSR1, CDKAL1, TNFRSF1B, COL14A1, PRKCZ, NTRK2, FABP6, METAP1D, EFCAB11, CDK14, PROX1-AS1, GLRA3, ARHGAP44, ASIC5,
EXT1, TACC2, PDGFD, SCHIP1, PLD5, CYP4F8, TRIOBP, ROBO2, FGF1, CCDC148, CNTN6, ADGRL2, MCUB, ELK3, ITK, PKM, CNBD1, CRMP1, HIVEP3, RAE1, MEG8, FCRLA, GPR37L1, IQCJ, IQCJ-SCHIP1,
SYT6, TPST2, LOC730102, ASB13, PHLDB2, MCF2L2, ALKBH8, ANK2, GRM8, SLC24A4, NOL10, ZNRF3, SH3YL1, GOLIM4, TMEM176A, REC114, LRRC69, PDSS2, NUP93, TEC, PDZD2, SLC6A1, GPR176, AKNA, TVP23C,
KLHL28, ROR2, OBSCN, TLCD3A, CHFR, LOC283299, MYO9A, FAM167A, ENPP6, MAMDC2, TNN, NOS1AP, ENPP2, FMN2, LMX1A, PARP6, NFIA, CSF1R, CUL5, N4BP2, ADAM19, AGBL1, CDH13, GIGYF2, KCNA2,
CLDN10, OR51B6, BPGM, SMC5, RRAGD, PLCXD2, ABHD10, ARHGAP25, SLC26A7, PDE1C

Link: http://jjwanglab.org/gwasdb/gwasdb2/gwasdb2/go_trait/DOID:848
